Organism: Mus musculus
Source: DIANA-TarBase v9

Targets supported by HITS-CLIP (1):
Lgals3

microRNA: mmu-miR-6958-3p
